Organism: Homo sapiens
Source: DISEASES (Jensen lab), experiments channel; confidence from 1 to 5

Genes annotated directly: confidence 1, TIGA (12):
AHCY, ASIP, BRCA2, DDX52, EIF2S2, FRY, HNF1B, MAST4, N4BP2L1, N4BP2L2, RALY, ZAR1L

Term: endometrioid ovary carcinoma
An ovary adenocarcinoma that has material basis in endometrial tissue.
Identifier: DOID:5828
Synonyms: endometrioid carcinoma of ovary; ovarian endometrioid carcinoma
Parent terms: is a ovary adenocarcinoma; is a Endometrioid Carcinomas
